Organism: Rattus norvegicus
Source: miEAA, miRWalk GO mature

microRNAs (8):
- rno-miR-15a-5p
- rno-miR-290
- rno-miR-322-5p
- rno-miR-384-5p
- rno-miR-543-5p
- rno-miR-16-5p
- rno-miR-26b-5p
- rno-miR-24-3p

microRNA set: GO0016301 kinase activity
